Set: magnocellular (medial) subparafascicular nucleus
Species: Mus musculus
Database: Enrichr library Allen Brain Atlas
Set type: genes expressed above or below the brain average in a brain structure
Resource: http://www.brain-map.org/

Up-regulated or higher (301):
Aacs Abhd12b Abhd15 Abhd16b Abhd8 Actr8 Adgrf1 Agl Aida Aldh7a1 Aldoc Alk Ankrd23 Ankrd34c Apcs Arhgap19 Arhgef15 Armcx1 Ascl1 Asl Atad3a Ate1 Avp Axin2 Bbs4
Bdnf C14ORF166 C17ORF74 C17ORF80 C17ORF98 C22ORF23 C2ORF68 C2ORF88 C5ORF51 C9ORF142 Cachd1 Calb2 Carmil3 Cars1 Castor2 Cbln2 Cbln4 Ccdc157 Ccl4 Ccndbp1 Ccne1 Ccr8 Cd200 Cd320 Cd83
Cdh13 Cdh24 Cdhr2 Cemip2 Cep295nl Ces5a Cfap100 Chst3 Cib2 Cib3 Cmtm7 Cntnap4 Colgalt1 Cpne7 Cpsf1 Cr1l Cradd Crebzf Creg1 Cspp1 Ctrc Cxcl5 Cxcr4 Dcstamp Ddah1
Dipk1c Dnai3 Dohh Dpysl5 Dync2h1 E4f1 Ece2 Eef1g Elavl2 Epas1 Hlf Epha1 Epha8 Exosc10 F2r FAM127C Fam178b Fcgr2b Fdps Fgf16 Fkbp4 Foxj1 Frmd4a Fryl Fzd5 Fzd9
Gabra4 Galk2 Gbx2 Rgs16 Gdpd2 Gli1 Glra3 Gng3 Gnl3l Gpr153 Grid2ip Gss Gsto2 Ngb Gys2 Hdac8 Hexd Hltf Hmx3 Hspbp1 Hyou1 Ifitm3 Ikzf4 Il12a Il1b
Inhba Ints8 Itln1 Itm2b Kcnj12 KIAA1024L Kitl Klf7 Klk10 Kntc1 Kremen2 Krt32 Krt71 Larp7 Lbx1 Lef1 Lhfpl2 Lhfpl3 Lrrc24 Lrrc8b Lss Ltbp1 Lypd6 Lypd6b Mad2l2
Maob Ebf3 Marcksl1 Mast1 Megf11 Mesd Mgst2 Mgst3 Mid2 Mlycd Morf4l1 Mpl Mttp Myo3a Nap1l3 Ndc80 Nenf Neurl3 Nhlh2 Nkd1 Nln Nmnat2 Notch4 Nphs1 Npy2r
Nr2e1 Ntng1 Nudt18 Nudt4 Nxph1 Olig1 Oprm1 Osbpl5 Oxnad1 Oxr1 Oxsr1 Pcdh11x Pdcl3 Pde6c Pdxk Pgk2 Phex Pirb Pkd1l2 Plekhg1 Pltp Pm20d2 Pnoc Poc1b Prdm9
Prdx4 Prmt2 Pstpip1 Pum1 Rad50 Ralyl Ramp3 Rasl11a Rbpms2 Rcan3 Rcn2 Rfx7 Rgma Rgs10 Ring1 Rnaseh2b Rnft2 Rprm Rtp1 Rusc2 Rwdd3 Rxrg Scgb1a1 Scrn1 Sdc2
Sdk2 Sfn Sh2d7 Sh3d19 Shc3 Shisa9 Shisal1 Shmt2 Sidt2 Slc10a5 Slc25a17 Slc25a37 Slc26a9 Slc29a1 Slc46a2 Slc5a9 Slc7a13 Slitrk6 Smarca1 Snx29 Snx31 Snx33 Snx6 Spaca7 Spag4
Spats2l Spg21 Spg7 Spint1 Spo11 Spsb3 Sqle Stoml2 Stx5a Sulf1 Sult1c2 Tafa5 Tcf7l2 Tdp1 Teddm1a Polk Tent5a Tent5d Th Timp3 Tm4sf20 Tmed6 Tmem163 Tph1 Trpm6
Tspan10 Ttc19 Tubgcp3 Twist2 Ubap2 Ube2b Ubr4 Ubr7 Urm1 Usp9x Vapb Vash1 Wnk2 Wwp2 Yes1 Ywhaq Zdhhc22 Zfp423 Zfp428 Zfp579 Zfp592 Zfp639 Zmym3 ZNF627 ZNF773

Down-regulated or lower (300):
Abca6, Acer3, Adam11, Adra2a, Adrb2, Ankle1, Aox1, Ap1g2, Apoa2, Apoa4, Apobec4, Arl15, Arpp19, Art3, Asb12, Asf1b, Aspg, Atp10b, B3galt4, Babam2, Bcl2l10, Bcl2l11, Bhmt, Bloc1s3, Bub1,
C10ORF10, C15ORF48, C16ORF74, C16ORF78, C17ORF67, C1ORF106, C1ORF162, C1ORF177, C2, C2ORF54, C2ORF76, C7ORF34, C8b, C8ORF33, Ca7, Cabp2, Cbln3, Cbx2, Ccdc39, Ccnd3, Cd209a, Cd70, Cdc20, Cdh26, Cdkn2aip,
Cela1, Cep192, Cfap70, Cftr, Ciao3, Cib1, Ciita, CLCA4, Clvs2, Cntf, Cpa1, Cplx4, Crem, Crygb, Csad, Cxcr3, CXORF57, Cyb5d2, CYP4A11, Ddx46, DEFB116, Dhdh, Dhrs9, Dio3, Dnai1,
Dnai2, Dnase2a, Dppa5a, Dse, Duoxa2, Dvl2, Eci1, Enpep, Etv3, Eya2, Fabp12, Fabp6, Fam162b, Fars2, Fbln5, Fbxo30, Fkbp14, Fmn1, Foxd3, Foxf1, Fuz, Galk1, Garin1b, Gata4, Gdnf,
Ggt6, Ghdc, Gmds, Gnpda2, Gp6, Gp9, Gpn2, Gpr143, Gpr152, Gpr34, Gpx6, Grpel2, Grxcr2, Gtf2a1, Guca2a, Hao1, Has1, Heatr3, Herc6, Heyl, HLA-A, Hnrnpa2b1, Hoga1, Hoxb9, Hp,
Hpse, Hs2st1, Hs3st3a1, Hycc2, Iapp, Ift54, Il17rd, Il36g, Inhbc, Ino80c, Irak3, Irak4, Irf2, Itih1, Itih4, Itpripl1, Izumo3, Jmjd4, Kcna10, Kcnk6, Kif16b, Kpna7, Krt25, Krt34, Krt39,
Krt7, KRTAP13-2, Las1l, Lclat1, Lcmt2, Lcorl, Ldoc1, Lgals4, LOC646862, LOC728763, Lrrc8e, Lyzl4, Lzts1, Magea10, Med9, Mei1, Mfsd2b, Mfsd8, Mgam, Mmp19, MMP23B, Mre11a, Mrpl24, Mrpl52, Mrpl55,
Ms4a1, Mtmr2, Myo1e, Myo5b, Myoc, Myorg, Mzt1, Ndufa8, Neu2, Nfkbib, Nlrx1, Npl, Nr1i3, Oc90, Ocstamp, Odad4, Olfml2b, Or4k5, Or51a7, Or5i1, Otor, Pals2, Papolb, Pcdhb14, Pdzrn3,
Pgd, Pla2g2d, Plscr1, Pofut1, Pon2, Ppil4, Ppp1r14b, Ppp2r1b, Prox2, Prss27, Pskh1, Psmd10, Pspn, Qpct, Rangrf, Rbbp8, Rfc2, Rin3, Ripk1, Rnase4, Rpa3, Rpgrip1l, Sall1, Sardh, Serpina5,
Sertad1, Sf3b5, Sh2d4a, Ska1, Slc25a45, Slc26a6, Slc66a1, Slc6a19, Slc6a2, Smyd1, Snrpb2, Sox6, Spata21, Spef2, Spn, Spty2d1, Sult2b1, Supt7l, Syt5, Taar2, Tab3, TAS2R13, Tbx19, Tdo2, Tdrd3,
Tgfbr2, Tgm1, Thap12, Thoc2, Thrsp, Tigd5, Tktl1, Tlr7, Tmbim4, Tmc5, Tmco4, Tmco5a, Tmem107, Tmem140, Tmem218, Tmem225, Tmem37, Tnni3k, Tprkb, Trh, Trim36, Trim54, Tssk4, Tst, Ttc38,
Uba1, Ubac1, Ube2d2a, Upk1a, Vasn, Vegfc, Wdr62, Wdr64, Wrn, Xaf1, Xpot, Xylb, Zbtb35, Zbtb39, Zc3hav1, Zc3hc1, Zdhhc19, Zdhhc4, Zfp691, Zfp711, Zfp775, Zfyve26, Zmynd10, ZNF184, Zng1
